rectum cancer
Homo sapiens, Rat Genome Database disease ontology annotations

A colorectal cancer that is located in the rectum.

Identifier: DOID:1993
Synonyms: cancer of rectum; carcinoma of rectum; carcinoma of the rectum; malignant neoplasm of rectum; malignant rectal tumor; malignant rectum tumor
Parent terms: is a colorectal cancer
Child terms with annotated genes: Rectum Carcinoma (10)
Evidence codes: IAGP association of genotype and phenotype; IDA direct assay; IEP expression pattern

Genes annotated directly (13):
- CCNG2 (cyclin G2): IEP PMID:27982046
- CHD4 (chromodomain helicase DNA binding protein 4): IAGP PMID:25407497
- CXCR4 (C-X-C motif chemokine receptor 4): exacerbates, IEP PMID:24375277
- CYP24A1 (cytochrome P450 family 24 subfamily A member 1): susceptibility, IAGP PMID:31740231
- GPX3 (glutathione peroxidase 3): susceptibility, IAGP PMID:22371331
- IL6 (interleukin 6): treatment, IDA PMID:28272402
- MAP3K1 (mitogen-activated protein kinase kinase kinase 1): susceptibility, IAGP PMID:23859041 | treatment, IAGP PMID:23027623
- MAPK14 (mitogen-activated protein kinase 14): susceptibility, IAGP PMID:23859041
- MIR20A (microRNA 20a): IEP PMID:30277504
- MRE11 (MRE11 double strand break repair nuclease): susceptibility, IAGP PMID:26735576
- NBN (nibrin): susceptibility, IAGP PMID:26735576
- NRAS (NRAS proto-oncogene, GTPase): IAGP from ClinVar PMID:19681119
- XRCC5 (X-ray repair cross complementing 5): susceptibility, IAGP PMID:26735576

Further genes annotated to more specific terms (9):
- KDM6A (lysine demethylase 6A)
- APC (APC regulator of Wnt signaling pathway)
- EEF2 (eukaryotic translation elongation factor 2)
- SLC7A5 (solute carrier family 7 member 5)
- STAT3 (signal transducer and activator of transcription 3)
- STAT4 (signal transducer and activator of transcription 4)
- BIRC3 (baculoviral IAP repeat containing 3)
- STAT6 (signal transducer and activator of transcription 6)
- BIRC2 (baculoviral IAP repeat containing 2)
